Organism: Homo sapiens
Source: miEAA, miRWalk GO mature

microRNAs (6):
- hsa-miR-16-5p
- hsa-miR-215-5p
- hsa-miR-26a-5p
- hsa-miR-615-3p
- hsa-miR-744-5p
- hsa-miR-192-5p

microRNA set: GO0022626 cytosolic ribosome
